# High Grade Ovarian Serous Adenocarcinoma

Organism: Homo sapiens
Source: Enrichr library DisGeNET
Set type: genes associated with a disease
Resource: https://www.disgenet.org

Genes (10):
- CDKN2A (cyclin dependent kinase inhibitor 2A)
- IMP3 (IMP U3 small nucleolar ribonucleoprotein 3)
- TP53 (tumor protein p53)
- STMN1 (stathmin 1)
- STK11 (serine/threonine kinase 11)
- BRCA1 (BRCA1 DNA repair associated)
- CD68 (CD68 molecule)
- BRCA2 (BRCA2 DNA repair associated)
- MIR200C (microRNA 200c)
- PGR (progesterone receptor)
